microRNA set: AAUGCCC
Species: Gallus gallus
Database: miEAA, miRBase Seed family mature

microRNAs (1):
- gga-miR-365-3p
